Organism: Homo sapiens
Source: Enrichr library Rummagene signatures
Set type: gene sets mined from supplementary tables of open-access papers
Resource: https://rummagene.com/

Labelled down (44):
- ALDH1A3 (aldehyde dehydrogenase 1 family member A3)
- APP (amyloid beta precursor protein)
- BEND6 (BEN domain containing 6)
- C1QTNF6 (C1q and TNF related 6)
- CAV1 (caveolin 1)
- CD63 (CD63 molecule)
- COL3A1 (collagen type III alpha 1 chain)
- CYB5R2 (cytochrome b5 reductase 2)
- EPHA3 (EPH receptor A3)
- ETV4 (ETS variant transcription factor 4)
- FAM43B (family with sequence similarity 43 member B)
- GAL3ST1 (galactose-3-O-sulfotransferase 1)
- GEM (GTP binding protein overexpressed in skeletal muscle)
- GNG2 (G protein subunit gamma 2)
- H4C1 (H4 clustered histone 1)
- H4C11 (H4 clustered histone 11)
- H4C12 (H4 clustered histone 12)
- H4C13 (H4 clustered histone 13)
- H4C14 (H4 clustered histone 14)
- H4C15 (H4 clustered histone 15)
- H4C16 (H4 histone 16)
- H4C2 (H4 clustered histone 2)
- H4C3 (H4 clustered histone 3)
- H4C4 (H4 clustered histone 4)
- H4C5 (H4 clustered histone 5)
- H4C6 (H4 clustered histone 6)
- H4C8 (H4 clustered histone 8)
- H4C9 (H4 clustered histone 9)
- HAPLN3 (hyaluronan and proteoglycan link protein 3)
- ID4 (inhibitor of DNA binding 4)
- JUNB (JunB proto-oncogene, AP-1 transcription factor subunit)
- NCALD (neurocalcin delta)
- NDRG2 (NDRG family member 2)
- PRDM16 (PR/SET domain 16)
- PRUNE2 (prune homolog 2 with BCH domain)
- RAB3C (RAB3C, member RAS oncogene family)
- RCAN1 (regulator of calcineurin 1)
- RHOBTB1 (Rho related BTB domain containing 1)
- SLITRK1 (SLIT and NTRK like family member 1)
- SPRED2 (sprouty related EVH1 domain containing 2)
- STAP2 (signal transducing adaptor family member 2)
- TBX6 (T-box transcription factor 6)
- USP16 (ubiquitin specific peptidase 16)
- ZNF667 (zinc finger protein 667)

Gene list: PMC3457980-pone.0046251.s010.docx-0-Supplementary Table S3 Commonly Identified DEGs After FUS EWS Or TAF15 Knock-Down 1
Study: PMC3457980
